EHD4 (Homo sapiens): relations recorded in MSigDB transcription factor motif sets

EHD4 has its expression controlled by CREB1; E4F1; ELK1; FOXM1; MSX1; PAX3; PBX1; POU3F2; STAT1; STAT2; STAT5A; TAL1; TCF3; TCF4.